# glomerular basement membrane development

Organism: Danio rerio
Source: Gene Ontology annotations
Aspect: biological process
Evidence codes: IBA biological aspect of ancestor; IMP mutant phenotype

The process whose specific outcome is the progression of the glomerular basement membrane over time, from its formation to the mature structure. The glomerular basement membrane is the basal laminal portion of the glomerulus which performs the actual filtration.

Genes annotated directly (10):
- anln (anillin, actin binding protein): acts upstream of or within, IMP PMID:24676636
- col17a1a (collagen, type XVII, alpha 1a): involved in, IBA
- col18a1a (collagen type XVIII alpha 1 chain a): involved in, IBA
- col4a3 (collagen, type IV, alpha 3): acts upstream of or within, IMP PMID:35716957
- col4a4 (collagen, type IV, alpha 4): acts upstream of or within, IMP PMID:35716957
- coq8b (coenzyme Q8B): acts upstream of or within, IMP PMID:24270420
- kank2 (KN motif and ankyrin repeat domains 2): acts upstream of or within, IMP PMID:25961457
- kirrel2 (kirre like nephrin family adhesion molecule 2): acts upstream of or within, IMP PMID:20233749
- myh9a (myosin, heavy chain 9a, non-muscle): acts upstream of or within, IMP PMID:21849970
- p4htmb (prolyl 4-hydroxylase, transmembrane b): acts upstream of or within, IMP PMID:20952382

Identifier: GO:0032836
Parent terms: is a extracellular matrix organization; is a anatomical structure development; part of glomerulus development
